Organism: Homo sapiens
Source: Enrichr library Rummagene transcription factors
Set type: gene sets mined from supplementary tables of open-access papers
Resource: https://rummagene.com/

Genes (25):
- ADAMDEC1 (ADAM like decysin 1)
- AGPAT4 (1-acylglycerol-3-phosphate O-acyltransferase 4)
- ALDH3B1 (aldehyde dehydrogenase 3 family member B1)
- CEP192 (centrosomal protein 192)
- CHPT1 (choline phosphotransferase 1)
- CLCA2 (chloride channel accessory 2)
- DHCR7 (7-dehydrocholesterol reductase)
- EPRS1 (glutamyl-prolyl-tRNA synthetase 1)
- FASTKD4 (FASTK mitochondrial RNA regulator 4)
- GNG2 (G protein subunit gamma 2)
- GZMA (granzyme A)
- INHA (inhibin subunit alpha)
- IRF8 (interferon regulatory factor 8)
- MCM7 (minichromosome maintenance complex component 7)
- NDUFC2 (NADH:ubiquinone oxidoreductase subunit C2)
- NDUFC2-KCTD14 (NDUFC2-KCTD14 readthrough)
- OCEL1 (occludin/ELL domain containing 1)
- PCDH7 (protocadherin 7)
- PEMT (phosphatidylethanolamine N-methyltransferase)
- PKD1 (polycystin 1, transient receptor potential channel interacting)
- RNH1 (ribonuclease/angiogenin inhibitor 1)
- RPS5 (ribosomal protein S5)
- RSAD2 (radical S-adenosyl methionine domain containing 2)
- SMARCC1 (SWI/SNF related BAF chromatin remodeling complex subunit C1)
- TGFBI (transforming growth factor beta induced)

Set: PMC8724844-bt-30-1-98-supple2.xlsx-Hallmark pathways-HES1 HES1
Study: PMC8724844
